Organism: Mus musculus
Source: Enrichr library TargetScan microRNA 2017
Set type: predicted targets of a microRNA
Resource: http://www.targetscan.org/

Genes (1779):
C12ORF73, Lifr, Sod1, Usp14, Szrd1, Trim36, Erap1, Lhx6, Creb1, Irak3, C2ORF88, Zim3, Emc3, Fgf12, Slc6a14, Zfyve26, Cd84, B9d2, Plekhb2, Wwtr1, Rbm12b1, Amn1, Parva, Pds5a, Map3k10,
Mylk, Tpd52, Tmprss13, Rnf180, Fryl, Ube2e1, Eps8, Btbd3, Dnajc3, Apc, Parp8, Nfya, Ssh2, Ssr2, Cep57, Ssh3, Taf2, Tmed2, Zfp341, Insc, Dnai4, Rgs20, Man1a, Ahnak2, Pom121,
CAPN14, Tsnax, Sec63, Grhl1, Timp3, Iqgap2, Scgn, Arid4a, Slitrk2, Lpcat1, Ythdc2, Kctd16, Spock2, Atg5, Rtkn2, Tada2b, Rimkla, Prss23, Gnrhr, Cyb561, Yod1, Lmbr1, Xpa, Gucy2c, Tafa1,
Tmem222, Il20ra, Tmcc3, Grip2, Fbxl18, Fam107b, Osbpl3, Sorbs2, Cndp1, Pou4f1, Sdc1, Cnga2, Kif5b, Unc13b, Cdr2l, Dimt1, Lonrf1, Ino80d, Spin4, Mstn, Arid2, Crtap, Egln1, Fkbp9, Krr1,
Akap5, KIAA0040, Caprin1, Anxa8, Tagap, Mospd1, Slc2a12, Prr29, Reck, Esco1, Homer2, Cpd, Ildr2, Tshz2, Dcun1d3, Trpc6, B3galt2, Tmem106b, Rgs7bp, Clmn, Klhl28, Hnrnpu, Cacfd1, ZNF576, Rbmx, Cdkal1,
Elk4, Flt1, Crls1, Plekha8, Zdhhc9, Wnt10a, Fam120c, Slc22a3, Atosb, Ifnlr1, Cttn, Rab6a, Lgr4, Sox11, Os9, Cd200, Btn1a1, Phf20l1, C1qtnf5, Bcl3, Syncrip, Fam167a, Hmgb1, Hdx, Atp2c1,
Ndel1, Foxp4, Slc39a8, Cdk2ap2, Rps6ka6, Txndc16, Cnot6, Slc2a2, Bcl11b, Hif1an, Ttc3, Nwd2, Mccc2, Phtf2, Mtch2, Palb2, Slc5a3, Sf3b3, Tmem165, Moxd1, Cldn18, Gsk3b, Cyp27a1, C1ORF94, Xpnpep3,
Dlst, Nedd4, Itgb3, Galnt17, Nr2f2, Asf1a, Tlr1, Mblac2, Tent4b, Slc25a3, Mkx, Slc38a1, Mcl1, Yaf2, Foxp2, Rps6ka3, Dab2ip, Tnf, Mlh3, Htr3a, Ttc9, Angel1, Meis2, H1f0, Ccdc3,
Pde10a, Ube2d3, Fam98a, Zfhx3, Sv2b, Chd1, Parn, Vwa1, Cst9, Pde12, Gpc4, Gab2, Poldip2, Synpo2, Spag9, Cdc42ep3, Lrrtm3, Rps6kl1, Mipol1, Atoh8, Mrpl35, Nrsn1, Gtse1, Sp4, Nebl,
Ank, Hs6st3, Zxdc, Setd5, Slc17a9, Gigyf1, Adhfe1, Gabrb3, Mdfic, Ism2, Phc1, Ppp1r1c, Fam117b, Sfrp2, Pdik1l, Mib1, Epha5, Mtrex, Rcn1, Otp, Lrfn1, Gdf11, Hbs1l, Pex2, Slc35b4,
Leprot, Epha2, Paqr3, Ctr9, Rnf41, Traf3, H2ac8, Ca3, Tsn, Sall3, Irf4, Zeb1, Samd12, Bcl2l13, Ajuba, Nfib, Klhdc7b, Smco3, EYS, Vat1l, Cenpf, Slc6a6, Cux2, Faxc, Bcat1,
Zcchc24, Zfp212, Tgfbr2, Cdkn1a, Kdm1b, Trim33, Wdfy3, Nrxn1, Rad51, Eef1b2, Ube2a, Dcun1d5, Xpo4, Robo1, Chd2, Atp2b4, Slain1, Onecut2, C1ORF27, Jakmip1, Dazap2, Kazn, Mmp11, Dcaf1, Arl2bp,
Itgb3bp, Szt2, Ythdf3, Gdap1l1, Stxbp4, Tmem59, Usp53, Prdm4, Slc31a1, Bach1, Fgf9, Ssh1, Tmem52, Slc26a10, Clip3, Plag1, Tsc1, Spop, Il7, Csde1, Tril, Myoz2, Leprotl1, Acat1, Celf2,
Pcgf6, Ccnc, Apool, Tmem151b, Eif2b3, Fbrsl1, Heg1, Pdk4, Rab3b, Cpeb1, Dio2, Kpna1, Slc2a13, Maco1, Dock2, Kcnma1, Zfp512, Dkk1, Shisa3, Kcmf1, Cmtm6, Hs6st1, Akr1b1, Kbtbd2, Ddx52,
Ube2g1, Gabrr1, Col17a1, Lage3, Luzp1, Znrf3, Fam199x, Hddc3, Zfp521, Sema4d, Fbln1, Cstf2t, Ndufaf4, Hipk3, Traf6, Slc38a9, Uchl1, Agrn, Exoc5, Rfx3, Epn2, Enpp4, Eeig2, Adprh, Dph2,
Numbl, Ago1, Prkca, Atpsckmt, Ackr4, Ikbkg, Helz, Zfpm1, Zc4h2, C5ORF51, Spdl1, Scel, Rab11fip2, Taf9b, Csnk1g1, Sash1, ZNF25, Prdm8, Ola1, Aldh1l2, Cped1, Zmym2, NOTCH2NL, Vps33b, Sucnr1,
Fam78a, Nek7, Cdc23, Fzd4, Zfp422, Rab14, Dnajc5g, Cntnap2, POM121C, Fem1c, Tox, Coxfa4, Ca5b, Plin2, Dsg1a, Mllt6, Ipmk, Cebpb, Tfrc, C9ORF85, Iapp, SCGB1D1, Clic4, Napb, Scfd2,
Gna12, Ciao1, Tlx2, C1ORF141, Fbxo28, Scai, Cdc42bpa, Pkp2, Cul1, Adgrg5, Lgi4, Kcnt2, Lefty2, Tbc1d5, Fgl2, Dgke, Dnajb9, Mier1, Runx2, Cdc42se1, Dctn5, Lypla1, Pcsk5, Serp1, Cetn1,
Lonrf2, Hs3st3b1, Grm1, Nav3, Snx5, Mast4, Itgav, Aff2, Rab11a, DDTL, Sobp, Mbnl3, Creg2, Fbxo8, Fam169a, Cadps2, Emb, Hbp1, Otud3, Btaf1, C22ORF46, Zfp704, Trip11, Kdelr3, Fmnl3,
Dhx9, Pecam1, Eif4e3, Pak2, Unc5c, Abhd3, Cdt1, Bicral, Pex19, Morc1, Iffo2, SCD5, Abi2, Ube3a, Klf12, Mob3b, Rbsn, Grik3, Ppp1r16b, Rpp30, Vma21, Agps, Pcgf5, Plekho2, Mrtfb,
Rasa1, Prdm1, Pou2af1, Slco3a1, Lox, Mmp19, Rsu1, Col26a1, Ppp4r3b, Zfp280d, Ppara, Ppp3r2, Zfp503, Sorcs2, Cacnb3, Pggt1b, Cdh11, Pomt2, Ndn, Fam53b, Tmx1, Nus1, Itga6, Utrn, Dnajb3,
Utp20, Sh3gl3, Camk4, Ccar2, Tmem236, Hltf, Camta1, Ncbp2, Stx16, Ptchd1, C4ORF19, Zkscan8, Snx11, Atf6b, Tmc8, Csrnp3, Lrrc3, Actl6a, Rab9b, Eif4h, Ggact, Slc30a8, Arhgap29, Osbpl6, Qsox2,
Endod1, Snw1, Prpf38a, Pcdh7, Fam120a, Wdr44, Stk11ip, Ahr, KRTAP4-12, Cyth3, Pirt, Sass6, SLCO1B1, Uhmk1, Pigs, Ppp1r1b, Acsl6, Dnajc5b, Atg2b, Atp2b3, Eya3, Mpped2, Becn1, Ube2ql1, SMIM21,
Fcamr, Arap2, Epha4, Pphln1, Zbtb9, C6ORF62, Cert1, Cd68, Cadm1, Serinc1, Usp49, C17ORF100, Fut4, Kcnv1, Rbl2, Adcy1, Fxr1, Ciita, Magef1, Slc10a7, Ankrd44, Abcc5, Tspan33, Mbd2, Mapk11,
Smarcc2, Nedd4l, Necap1, Ptchd4, Mapk10, Arid4b, ZNF184, Cpeb2, Haus6, Kcna6, Cfap97, Bag2, Itgb4, Angptl7, Pgr, Gle1, Il17rd, Leng8, Dyrk2, Ralgds, Smurf2, Ndufs2, DAZ4, Calm1, Lsm14b,
Zfp800, Stat1, Lcp2, Dnajc24, Nsl1, C17ORF75, Zfp618, Cnpy4, Kif11, Hnrnpul1, Myo6, Fbxl3, St6galnac3, Syn2, Tanc2, Ano5, Sema3a, Il22ra2, Grin3a, Phf11, Apobec4, C10ORF99, Lmo7, Rimklb, Ca13,
Cylc2, Sgpp1, Macc1, Yipf5, Caprin2, Mettl8, Sftpb, Rab5c, Elf2, Lmx1a, Dsc2, Atp11c, Stil, Asb1, Ccdc88a, Dis3, Fam13a, Nt5c1b, Cdk2, Clptm1l, Rnf157, Wfdc5, Stk38l, Fan1, Aqp7,
Ice2, Cpa4, Nhsl1, Utp25, Rbbp6, Dcun1d1, Dtna, Acer3, Pdgfb, Zxda, Sptan1, Zbtb24, Blcap, Zdhhc21, Ryr2, Nufip2, Cyp20a1, Met, Pcdh19, Pmvk, Pafah1b2, Klhl14, Dennd5a, Rilp, Zfp629,
Gatad2b, Cspg5, Ube2g2, Kif1a, Lep, Rsbn1l, Plrg1, ZNF3, Fam217b, Dsel, Nr1d2, Mfrp, Tbc1d15, Atmin, Lats2, Zscan29, Fam174b, Cwc22, Arhgef17, Ppp1r9a, Slain2, Tfcp2, Btbd6, Tmem213, Tfec,
RNF175, Gria2, Ipcef1, Agbl3, Rfk, Olig2, C16ORF71, Man1a2, Trmt9b, Aldh3a2, Ube4a, Hpca, Grb10, Rcor1, Mapk1, Cybrd1, Dicer1, Wnt4, Neurod6, Mocs1, Nxph1, Rft1, Adamts5, Cald1, Pdlim3,
Larp4, Hdac11, Eloc, Smndc1, Vegfb, Tent4a, Polk, Zbtb41, Cthrc1, Cnnm4, Six4, Pik3c2b, Dlgap1, Ppm1f, Ccser2, Ldoc1, Crebrf, Ankrd26, Diaph2, Ankrd13b, Ctdsp1, Trps1, Gdap1, Sike1, Pof1b, Mpeg1,
Tpmt, Clmp, Igf1, Hpcal4, Ldlrad4, Entrep1, Enah, Tapt1, Cfap263, Gria4, Elf4, Gpr34, Zranb1, Amotl1, Cd109, Arf6, Gpm6a, Ric3, Slc13a3, Hhip, Rab2b, Otof, Cxcr3, Ipo9, Macf1,
Cenpo, Lclat1, Fmo1, Crtc3, Map9, Tlcd5, Smad2, Cdk17, Tomm20, Septin1, SCGB1D4, Mtf1, Il2rb, Ubn2, Tmem186, Bicd1, Ocln, Snx27, Tigit, Rgs6, Angpt2, C8ORF46, Rtn1, 6430548M08Rik, Gins4,
Dcaf7, Lrp2, Unc5d, Atxn1, Elavl2, Terb2, DCDC1, Ttc24, Arnt, Glud1, Rubcn, Prkaa1, C10ORF105, Dgkb, KIAA0368, G3bp2, Tmem123, Mageb16, Bbs1, Trim37, Klf9, Tet2, Grin2a, Plxna2, Mgat4a,
Uchl5, Tfdp2, Kcnd2, Jmy, E2f7, Ncoa7, Fam13b, Syde1, Foxo3, Nrarp, Wdr3, Add3, Calcrl, Etfrf1, Vopp1, Frem2, Stk10, Neurl1a, Gnai1, Calu, Rab2a, Cul3, Insm2, Zup1, Pgap3,
Cacnb4, Zfp36l1, Slfn5, Slc17a5, Lcor, Slco5a1, Ednrb, Glyatl3, Galnt1, Mcts1, Fmr1, LINC00598, Rab27b, Syt6, Pax9, Ankrd34c, Runx1t1, Grk3, Glod4, Eif5a2, Nrip1, Slc30a7, Myl6b, Cmc1, Hmgb3,
Cs, Ambn, Fbxo33, Unkl, Sh3kbp1, Akap11, Trim29, Usf3, Arhgap24, Megf9, Mtmr9, Zfp507, Cd79a, Robo2, Tnrc6b, Mkln1, Neil3, Ap3m2, Ifitm1, Dele1, Pnkd, Syne1, Snx33, Thsd7a, Pikfyve,
Myb, Cluh, Tmx4, Commd9, Cadps, Senp7, Trp73, Foxk2, Mtg1, Cdc42bpb, Lgi2, DAZ3, Abhd10, Sp3, Lpp, Mapk1ip1l, Zfp661, Amdhd1, Ndst3, Calm2, Ankrd13a, Shc3, Klhl42, Nr1i2, Atp10b,
Lrig1, Rasal2, Maf, Agbl4, Slc26a7, Cemip, Klf13, Ccbe1, Ssr1, ZNF286A, Snca, Kif1b, Psmf1, Snrk, Zfp367, Kcnip4, Gpr55, Srpk2, Slc12a5, Cipc, Zc3h12b, Hspa4l, Mbnl1, Lamp1, Exoc8,
Filip1l, Aff1, Txndc17, Nudt7, Tmem209, Ankrd50, Nucks1, Tpm3, Pkn2, Slc48a1, Tmed7, Hlx, Snx16, Ascc3, Sc5d, Pcdh10, Trappc8, Pax5, Baalc, Ina, Tmem245, Ppa2, Nipa1, Atp1b1, Uprt,
Usp45, Slc30a10, Gls, Pitpnm3, Prkag2, Mknk1, Cdc50a, Agl, Slc17a6, Sacs, Bend4, Saxo6, Lpin1, Zfp24, Crebzf, Arl15, Zbtb5, Usp28, Pabpc5, Zc3h11a, Zdhhc13, Pml, Zmym5, Elovl4, Wdr17,
Ikzf2, Fbxo45, Hook3, Eif2s2, Foxo1, Nr2e3, Cnga3, Lig4, Dnajc8, Ap4e1, Impa1, Gda, Map2k3, Rnf20, Rpia, Dixdc1, Dgkq, Mrps25, Ghsr, Rnf38, Rala, ANXA8L1, Sorl1, Arl6ip1, Srp72,
Glce, Exoc1, Tmpo, Ank3, Tmem129, C8ORF59, Hcfc2, Rab11fip4, Tusc3, Mtpn, Tatdn2, Flrt2, Mettl21c, Tasor, Dcbld2, Tiprl, Rcbtb1, Styx, Dpy19l3, Atp11a, Nanp, Stmn2, Zfp647, Slc6a15, Casp2,
Sun1, Trim23, Hyal4, Aadacl3, Foxi2, Ap3m1, SLCO1B3, Ube2b, Cers5, Erbb4, Kcnj16, Sufu, HHLA2, Tfap4, Bin3, Cox11, Spns2, Etv1, Bcl6, Orc4, Foxf2, St8sia2, Aen, Tcf24, Tnks,
Brd3, Mcat, Rnf138, Edem1, Sparcl1, Ctsb, Spin1, Trim35, Fgf13, Fgf14, Lefty1, Macrod2, Mfhas1, Tmem135, Zbtb18, Cnot6l, Lamp2, Phip, Arhgap5, Gsg1l, Clip4, Mrpl32, Zfp697, Tpt1, Arhgef40,
Ccr3, Mpc1, Set, Arnt2, Ngb, Mboat1, Sdr9c7, C19ORF48, Mme, Pus7, Nptx1, Casd1, Mtcl3, Specc1l, Osbpl2, C1galt1, Acad9, Ube2j2, Zfp185, Abca3, Dalrd3, Abl2, Fads1, Aqp1, Piezo2,
Kcnab2, Krt80, Cimap3, Fam168b, Spag1, Wdfy1, Tubal3, Tmem37, Gabra4, Arl8a, Vezf1, Gja3, Myrf, PIH1D3, Mcm9, Dbr1, Shisa2, Ferry3, Apbb2, Prdm16, Fbxo3, Dip2c, Phc3, Ttc19, Kcnk2,
Gid4, Pi15, Kng1, Aak1, Scd1, D630045J12Rik, Fzd8, Crebl2, Tbxa2r, R3hdm1, C21ORF91, ZNF862, Cd44, Gjc1, Elovl2, Mdh1b, Ppm1d, Hook1, Unc5a, Ubtd2, Cdk6, Lcorl, Asxl2, Cep44, TTC31,
Ak2, Il6ra, Thnsl1, Med23, Crlf3, Prkd3, Taok1, Wdr20, C2ORF42, Prkaa2, Zfp14, Pde4dip, Mepce, Wnt7b, St8sia4, Sptlc2, Ermp1, Aph1b, Aldh1b1, Wnk3, Opn1mw, Cacna1e, Nup153, Zc3h15, Tmem64,
Drd1, DAZ1, Gpr158, Tars3, Oxsr1, Impact, Rad18, Tlnrd1, Epg5, Pcyt1b, Pglyrp4, Sgip1, Mark2, Dexi, ZNF286B, KIAA0408, Dnajc16, Foxi1, Lnx2, Edar, Rag1, Apln, Rhoa, Neto1, Rdh11,
Cep83, Ncoa3, Wdr33, Usp37, Mybl1, Gk5, Zfx, Fzd3, Nsd2, Pafah1b1, Pkhd1, Kdm2a, Foxn2, Ppp2r3a, Smim15, Vps13a, Pisd, Nrg3, Mafk, Arfgap3, Traf4, Lztfl1, Rngtt, Nfx1, Atp2b2,
Tmod1, Wdr48, Xpr1, Sumf1, Vdac1, Igf2bp1, Pcgf3, KIAA1211L, Dlgap2, Pdgfd, Mms22l, Entpd7, Klhl17, Scnn1g, Mga, Ubr5, Hspa12a, Serinc3, Sema5a, Sync, Spata6l, ZNF395, Rufy2, Lhfpl2, Fancf,
Uso1, Taok3, Fgf2, Adcy5, Atxn7l1, Spag6, Slc35a4, Fzd6, Agap3, Adamts8, Prss33, Sfxn5, Reep3, Caln1, Ucn2, C12ORF74, Gm13377, Cdkn2b, Nhlrc3, Ddhd1, Gas7, Rap2a, Tes, Ppef2, Cxcr4,
Suv39h1, Abhd13, Mtbp, Mapre2, Trdmt1, Mvb12b, Eml6, Slc35b1, Med12l, Rnf4, Prune2, Per1, Tspan1, Aadacl4, C11ORF70, Cldn19, Kremen1, Jph2, Adamts15, Fbxo10, Neurod4, Tollip, Opa3, Arhgef7, Lpin2,
Pax6, Klf10, Cd47, Dram1, Hp1bp3, Hcn1, Nanos1, Tnrc18, Snapc4, Myo5a, Ksr2, Mbd4, Eif5, Zfp106, Eef2k, Foxj3, Smc1a, Abca1, Fosb, Tmem33, Pptc7, Camk2g, Hs2st1, Neurl4, Mef2a,
Otub1, Sav1, Pdlim4, Rhbdd1, Acvr1, Otx1, Dusp16, Sepsecs, Sec16a, Dazl, Enpep, Sdcbp, Septin3, Trpm7, Crppa, Hnrnpul2, Lurap1, Bcl11a, Slc8a1, Ccdc152, Hexim1, Pten, Kat6a, Zmym4, Dcx,
Nudt4, Cct6b, Zswim5, Mtmr4, Asap1, Prdx3, C2ORF40, Vim, Pja2, Srsf1, Cdh6, Pros1, Lpo, Lrch2, Ift70b, Nme7, Golga1, Krt74, Lrit1, Cdc40, Rprd2, Rbm33, Zfr, Ankib1, Mrps10,
Cnksr2, H6pd, Cdk19, Ccdc8, Eogt, Ric8b, Panx2, Ntrk2, Afg2a, Pakap, Dok6, Gabarap, Igf1r, Crem, Dennd4c, Tmem132b, Cxadr, Vamp4, Qser1, Naa25, C22ORF24, Stx7, Ncam1, Wnt16, Gmnc,
Upb1, Akirin1, Bex4, Hcfc1, Gpr4, Stimate, Tesk2, Skida1, Hivep2, Lsm14a, Alpk3, Spart, Map3k12, Vps53, Psmb10, Kras, Txnrd3, Mtx3, Arhgap28, Acvr1b, Prr14l, Cd86, Irf2bp2, Magea5, Phf14,
Katnbl1, Sh2d4b, Iqgap1, Slc39a6, SLCO1A2, Akap6, Mob1b, Tmod2, Tenm2, Ogt, Ppip5k1, Rad9b, Psd3, Nrxn3, Ralyl, Pkp1, DAZ2, Ecel1, Bloc1s5, Mmd, Pcmt1, Fkbp1b, Sir2l1, Rictor, Napepld,
Casz1, Il1r1, Cers3, Lgsn, PRR23C, Lrrc2, Fgf15, Atp5mc3, Arx, Suco, Pheta1, Grsf1, Sec23ip, Socs5, C15ORF59, Il18bp, Pcdha9, Gpr179, Eml5, Washc4, Ptp4a1, Gabra1, Mrpl30, E2f2, Pdk1,
Atg4a, Cds2, Grm6, Rlim, Cltc, Tns1, Kdm6b, Rgs13, Nfia, Zmym3, Eif4b, Jmjd6, Mtfr1l, Celf1, Ccser1, Nin, Grip1, TP63, Prpf40a, Scoc, Hdac4, Enox2, Stx6, Sbno1, Lin28b,
Tle4, Atp7a, Spryd7, Phldb3, Efemp1, Scml2, Fut9, Slc9a6, Ppp1r10, Tppp, Foxc1, Thap1, Hs6st2, Wdr77, Tmf1, Bptf, Hic2, Irf2, Rrm2b, Osbp2, Afdn, Acap2, Rbms3, Yy1, Ash1l,
Dnm1l, Galc, Fxyd3, BAGE, Klf8, Srsf10, Tesmin, Hoxd1, Slc4a8, Rfxap, Asph, Kmt2a, Rb1cc1, Acadm, Msl3, Nrp1, Zyg11b, Farp2, Plekhg7-ps1, Vps37a, Stxbp5l, Lnx1, C7ORF57, Sptlc3, Dpysl2,
Mtus1, Pgrmc1, Chic1, Lrrc58, Rab21, Rin2, Tor1aip2, Nr3c2, Zfp346, Zpld1, ZNF292, Enpp7, Zfhx4, Mdga2, Sfxn3, Btg1, Septin11, Hoxb3, Usp9x, Cpb2, Ypel5, Itga2, Nr5a2, Adamts9, Lysmd3,
Kdm2b, Yipf6, Sfmbt1, Rorb, Adarb1, Ptpn9, Rnd3, Desi1, C11ORF95, Per3, Hoxb13, Cntn3, Gmfb, Snrnp48, Sfpq, Synj2bp, Myocd, C17ORF78, Kcnab1, Ints14, Cox15, Sh3rf3, Tmem170b, Ehf, Igf2bp2,
Prickle2, Nampt, Ano1, Mgrn1, Zbtb7a, Opa1, Lsamp, Gns, MCCD1, Plxnc1, Rgma, Gria3, Kif21a, Arhgap6, Ptpn14, Chrna4, Armc7, Cux1, Sap30l, Prdm6, Epb41l5, Vps29, Atrx, Slc35f1, Dpp8,
Dnajc18, Gcc2, Lrrc34, Tstd1, Vma22, Cbll1, Adam17, Setbp1, Socs6, Tcf21, Mysm1, C2ORF73, Ccdc50, Zc2hc1a, Pdk3, Map1b, Bcap29, Ado, Tnks2, Saa2, Antxr2, Cnr1, Qki, Atxn10, Tiparp,
Pcdh15, Lpgat1, Slitrk6, Mier3, C5ORF56, Rhoq, Chst11, Zfp46, Naa38, Xkr4, Akr1d1, Tnpo1, Cavin3, Tmem255a, Dcaf6, Ehd2, Cldn1, Klf3, Sdcbp2, Glra3, Coa5, Ebf3, Preb, Lmod2, Tmprss11a,
Popdc1, Pdcd5, Cbl, Rnf216, Abhd16a, Brcc3, Adrb3, Tox3, Cd93, Kirrel3, Nhlrc4, Dcun1d4, Hspa13, Adamts17, Enpp1, Acap3, Prr27, Prr11, Magea4, Zfp148, Ppargc1a, Rexo4, Ube2z, Il6st, Kcna1,
Taf1, Rad51b, Mbl2, Ahcyl1, Tmem164, Gtf2f2, Tbl1xr1, Tdrd6, Fgb, Pola1, C14ORF119, Fech, Trdn, Efcab3, Cd81, Ptgdr, Ube2f, Vps36, Lrat, Wdr1, Tnik, Smg1, Ccdc93, Enam, Fndc3b,
Kdm5a, Megf11

Gene set: mmu-miR-467b
